Organism: Homo sapiens
Source: Probes & Drugs

Targets (11):
- ALK (ALK receptor tyrosine kinase): biochemical pActivity 7.96
- CLK1 (CDC like kinase 1): biochemical pActivity 6.38
- CLK2 (CDC like kinase 2): biochemical pActivity 6.04
- CLK4 (CDC like kinase 4): biochemical pActivity 6.8
- DYRK1A (dual specificity tyrosine phosphorylation regulated kinase 1A): biochemical pActivity 6.65
- DYRK1B (dual specificity tyrosine phosphorylation regulated kinase 1B): biochemical pActivity 6.53
- DYRK2 (dual specificity tyrosine phosphorylation regulated kinase 2): biochemical pActivity 5.24
- DYRK3 (dual specificity tyrosine phosphorylation regulated kinase 3): biochemical pActivity 5.17
- SRPK1 (SRSF protein kinase 1): covalent; biochemical pActivity 7.45
- SRPK2 (SRSF protein kinase 2): biochemical pActivity 7.01
- SRPK3 (SRSF protein kinase 3): biochemical pActivity 8.32

Compound: JH-XI-05-01
